# Irf8

Organism: Mus musculus
Source: miEAA, miRTarBase mature

microRNAs (4):
- mmu-miR-22-3p
- mmu-miR-335-3p
- mmu-miR-451a
- mmu-miR-759
